# nucleotidyltransferase activity

Organism: Sus scrofa
Source: Gene Ontology annotations
Aspect: molecular function
Evidence codes: IBA biological aspect of ancestor; IEA electronic annotation; ISS sequence or structural similarity

Catalysis of the transfer of a nucleotidyl group from one compound (donor) to another (acceptor).

Genes annotated directly (1):
- MOCS3 (molybdenum cofactor synthesis 3): enables, ISS; IBA; IEA

Genes annotated directly: enables, IEA (151):
A0A286ZRE0, A0A286ZY75, A0A287A0G8, A0A287A798, A0A287AFM3, A0A287BLG7, A0A5G2Q7G9, A0A5G2Q7N4, A0A5G2Q8M2, A0A5G2Q8Q7, A0A5G2Q8T6, A0A5G2Q8W9, A0A5G2QAV7, A0A5G2QBF5, A0A5G2QCQ1, A0A5G2QDF7, A0A5G2QES8, A0A5G2QFD3, A0A5G2QFP6, A0A5G2QFW4, A0A5G2QGT0, A0A5G2QH26, A0A5G2QHU8, A0A5G2QI76, A0A5G2QKQ6,
A0A5G2QLI8, A0A5G2QMT4, A0A5G2QN05, A0A5G2QNB1, A0A5G2QNC9, A0A5G2QNG2, A0A5G2QNM1, A0A5G2QNP1, A0A5G2QQ32, A0A5G2QQL0, A0A5G2QQR4, A0A5G2QQW9, A0A5G2QRR1, A0A5G2QSJ9, A0A5G2QTW4, A0A5G2QUM5, A0A5G2QUW0, A0A5G2QUX1, A0A5G2QW00, A0A5G2QWM1, A0A5G2QXQ4, A0A5G2QXR6, A0A5G2QXT9, A0A5G2QY93, A0A5G2QYL1,
A0A5G2QZG6, A0A5G2QZJ7, A0A5G2R009, A0A5G2R0S8, A0A5G2R1Q6, A0A5G2R1T9, A0A5G2R2Q6, A0A5G2R350, A0A5G2R364, A0A5G2R3D3, A0A5G2R4Q3, A0A5G2R4Q9, A0A5G2R5W2, A0A5G2R626, A0A5G2R6E3, A0A5G2R6T8, A0A5G2R6Z9, A0A5G2R707, A0A5G2R895, A0A5G2R9K1, A0A5G2R9L0, A0A5G2RA61, A0A5G2RAC5, A0A5G2RB03, A0A5G2RBF5,
A0A5G2RBJ7, A0A5G2RC19, A0A5G2RDC0, A0A5G2RDI1, A0A5G2RF97, A0A5G2RFW3, A0A5G2RG92, A0A5G2RH70, A0A5G2RKG6, A0A5G2RKI7, A0A5G2RLG7, A0A5G2RLT5, A0A5G2RM13, A0A5G2RN55, A0A8D0TMC6, A0A8D1EXQ9, A0A8W4F7Y8, A0A8W4F805, A0A8W4F853, A0A8W4F8C8, A0A8W4F9H2, A0A8W4FA51, A0A8W4FAI1, A0A8W4FBV6, A0A8W4FC41,
A0A8W4FCA6, A0A8W4FCE3, A0A8W4FCI1, A0A8W4FD24, A0A8W4FD71, A0A8W4FDC4, A0A8W4FEB8, A0A8W4FET2, A0A8W4FEX5, A0A8W4FEX9, A0A8W4FFF9, A0A8W4FGJ4, A0A8W4FGW0, A0A8W4FHS6, A0A8W4FIT4, A0A8W4FIW5, A0A8W4FIY6, A0A8W4FJ76, A0A8W4FJA8, A0A8W4FJC3, A0A8W4FJX2, A0A8W4FKK6, A0A8W4FKL6, A0A8W4FKT9, A0A8W4FKW2,
A0A8W4FLV3, A0A8W4FMW3, A0A8W4FND5, A0A8W4FNM3, A0A8W4FNX0, A0A8W4FPK4, A0A8W4FPM8, A0A8W4FPX5, A0A8W4FR79, CTU1, CTU2, DNTT, F8S321, NMNAT1, NMNAT3, OAS1, OAS2, PAPOLA, PAPOLG, POLL, POLM, REV1, TERT, TRNT1, TUT4,
TUT7

Further genes annotated to more specific terms (93):
A0A287BNZ4, A0A5G2QZP3, A0A8D2BY88, A0A8W4FE12, A0A8W4FG91, A0A8W4FKB9, A0A8W4FM17, A0A8W4FQI4, A0A8W4FR61, A0A8W4FRK0, ADCY7, CDS1, CDS2, CGAS, CMAS, COASY, CRPPA, DKC1, F1SBB9, FHIT, FICD, FLAD1, FPGT, GALT, GDPGP1,
GMPPB, GPHN, LOC100156985, MTPAP, NMNAT2, PAPSS1, PAPSS2, PCYT1A, PCYT1B, PCYT2, PNPT1, POLA1, POLB, POLD1, POLD3, POLD4, POLE, POLG, POLG2, POLH, POLI, POLK, POLN, POLQ, POLR1A,
POLR1B, POLR1C, POLR1D, POLR1H, POLR2A, POLR2B, POLR2C, POLR2E, POLR2F, POLR2H, POLR2I, POLR2J, POLR2K, POLR2L, POLR3A, POLR3B, POLR3K, POLRMT, PRIM1, PRIMPOL, PTGES3, REV3L, RNGTT, RTCB, SELENOO,
TAMM41, TENT2, TENT4A, TENT4B, TENT5A, TENT5B, TENT5C, TENT5D, TEP1, TERF1, TERF2, THG1L, TSLIG1, TUT1, UAP1, UAP1L1, UGP2, YRDC

Identifier: GO:0016779
Parent terms: is a transferase activity, transferring phosphorus-containing groups
Child terms with annotated genes: polyribonucleotide nucleotidyltransferase activity (1); deoxycytidyl transferase activity (1); DNA polymerase activity (168); L-threonylcarbamoyladenylate synthase activity (1); adenylyltransferase activity (25); cytidylyltransferase activity (9); guanylyltransferase activity (9); uridylyltransferase activity (6); RNA polymerase activity (26); template-free RNA nucleotidyltransferase activity (1); diadenylate cyclase activity (1); cyclic GMP-AMP synthase activity (1)
